CD36
Homo sapiens, Enrichr library Enrichr Submissions TF-Gene Coocurrence

Set type: genes that most often occur with a transcription factor in gene lists submitted by users
Resource: http://amp.pharm.mssm.edu/Enrichr

Genes (299):
RRM2 PECAM1 CDKN1A CXCL2 CLU FN1 NAMPT MGST1 MT2A F3 RGS2 HECA IGFBP7 PTPRC SRGN S100A9 LPL LYVE1 PRNP AKAP12 CTSD S100A6 CCND1 TLR2 CTSH
BHLHE40 A2M CD14 SELENBP1 TIMP2 ANGPTL4 KCTD12 CAV1 ANXA2 HPGD ANXA1 IFIT3 SULF2 MME NRP1 PTGS2 C3AR1 HOOK3 PSAP ALOX5AP MPEG1 DUSP6 C1QA PLAUR SLC40A1
SAT1 C1QB IL6 LMO2 CD74 DPT SERPING1 FTH1 ACTA2 FHL1 IFI44 CST3 EDNRB IER3 GPNMB LGMN IL1RN TFRC DPYSL2 PLA2G7 APOD EMP1 TYROBP CD55 TGM2
NCF2 MGLL F13A1 GSN ATP1B1 NID1 GBP2 CTSC HMOX1 CFD CXCR4 TXNIP TLR4 TAGLN AQP1 ANPEP TGFBI ATF3 STEAP4 TPM1 POLR2D ICAM1 COL4A2 LDHA IFIT2
IL7R KLF4 COL1A2 CCDC80 LOX MYLK PLBD1 CCL2 SGK1 SLPI CCL5 ITGA6 COL4A1 SERPINE2 CD53 CTDSP2 EPAS1 CPA4 IGF1 CEBPA CFH PPARG LCN2 THBD TINAGL1
VCAM1 TNFSF10 CCN2 CAVIN2 ID1 KLF6 ALDH2 NIBAN1 LAPTM5 PHLDA1 AURKB POSTN FGL2 SOCS3 CTSS CD9 GNG11 ADAMTS1 CAT FABP4 JUN DLC1 COL6A3 FOS ZBTB16
PRG2 CD44 PDK4 APOE CD68 VIM GRN S100A8 UCP2 EFEMP1 B2M ANXA3 CP ITGB2 IFITM3 IGFBP5 LGALS1 CEBPD CCN1 ID2 CRYAB STAT1 FOSB LCP1 MSR1
GLUL PXDN IRF8 ENPP2 SOD2 DPP4 GHR SPARC IL1B S100A10 EPHX1 SERPINB8 VEGFA C1QC ZFP36 MMP9 ITM2C GJA1 FMO4 CYBB ABCA1 MMP2 GASK1B CD93 ADM
DCN BTG2 TGFBR3 DAB2 COL1A1 CLEC7A SPARCL1 ALDH1A1 CSF1R CASP1 GPAT3 CSTB MAFB ACSL1 PSMA7 FYB1 OGN TGFBR2 MRC1 HCK CYP1B1 PLAU RSAD2 LGALS3BP ID3
PTP4A3 KIT GDF15 VCAN PMP22 TOP2A STAB1 CD163 SEMA3C GPX3 C3 FCER1G EGR2 NCOA3 ANXA5 LGALS3 MYC TNS1 DUSP1 SORBS1 LYZ RHOB FABP5 CTSB NR4A1
NFKBIA COL3A1 PLPP3 SERPINE1 MEF2C RGS18 PROS1 GAS6 PTGS1 MAF MAOA PLAC8 PLEK VWF SERPINF1 IFI30 ARHGDIB AHNAK BCL6 RGCC CCND2 DDR2 MGP SELENOP COL5A2
HOOK2 DDIT4 S100A4 HSPB1 SPP1 CEBPB PCDHB16 PRKAR2B EGR1 TSC22D3 CXCL12 RGS1 CA2 ADRB2 MYL9 MYOF TIMP1 G0S2 LUM TIMP3 PLIN2 THBS1 IGFBP3 CXCL10
